# Rna polymerase ii (RNAPII)

Organism: Drosophila melanogaster
Source: FlyBase gene groups

Members (13):
- Polr2H (RNA polymerase II, I and III subunit H)
- Polr2B (RNA polymerase II subunit B)
- Polr2E (RNA polymerase II, I and III subunit E)
- Polr2L (RNA polymerase II, I and III subunit L)
- Polr2G (RNA polymerase II subunit G)
- Polr2I (RNA polymerase II subunit I)
- Polr2A (RNA polymerase II subunit A)
- Polr2M (RNA polymerase II subunit M)
- Polr2D (RNA polymerase II subunit D)
- Polr2F (RNA polymerase II, I and III subunit F)
- Polr2K (RNA polymerase II, I and III subunit K)
- Polr2J (RNA polymerase II subunit J)
- Polr2C (RNA polymerase II subunit C)

Identifier: FBgg0000351
Parent terms: subgroup of Rna polymerases (RNAP)
